Organism: Caenorhabditis elegans
Source: Gene Ontology annotations
Aspect: molecular function
Evidence codes: IDA direct assay; ISS sequence or structural similarity

Genes annotated directly (3):
- ins-6 (putative insulin-like peptide beta-type 5): enables, IDA PMID:12654724
- daf-28 (uncharacterized protein): enables, ISS PMID:12654727
- ins-35: enables, ISS

GO term: insulin receptor binding
Binding to an insulin receptor.
Identifier: GO:0005158
Parent terms: is a signaling receptor binding
